microRNA set: NPY1R
Species: Homo sapiens
Database: miEAA, miRTarBase mature

microRNAs (1):
- hsa-miR-335-5p
